Organism: Mus musculus
Source: miEAA, miRPathDB GO Biological process mature

microRNAs (4):
- mmu-miR-1905
- mmu-miR-1936
- mmu-miR-3080-3p
- mmu-miR-34b-3p

microRNA set: negative regulation of cellular protein metabolic process
